# pharyngeal arch 2

Organism: Danio rerio
Source: Alliance of Genome Resources curated wild-type expression
Aspect: zebrafish anatomy

The second pharyngeal arch, also known as the hyoid arch, forms jaw support structures.  Anteriorly positioned cranial neural crest cells, which align with rhombomeres 4/5, contribute to the hyoid arch structures including the ceratohyal and hyosymplectic cartilages.

Genes expressed here (87):
- adcyap1a (adenylate cyclase activating polypeptide 1a): (Hatching:Long-pec, RNA in situ) PMID:12483690
- alx4b (ALX homeobox 4b): (Hatching:Long-pec, RNA in situ) PMID:23059813
- artnb (artemin b): (Larval:Protruding-mouth, RNA in situ) PMID:21490065; (Hatching:Long-pec, RNA in situ) PMID:21490065
- barx1 (BARX homeobox 1): (Hatching:Long-pec, RNA in situ) PMID:35358504; (Hatching:Long-pec, RNA in situ) PMID:18590717; 8 more
- barx2 (BARX homeobox 2): (Pharyngula:Prim-25, RNA in situ) PMID:18590717; (Larval:Protruding-mouth, RNA in situ) PMID:18590717; 1 more
- bmp5 (bone morphogenetic protein 5): (Larval:Day 4, RNA in situ) PMID:27790787
- brpf1 (bromodomain and PHD finger containing, 1): (Larval:Protruding-mouth, RNA in situ) PMID:18469222
- ccn2a (cellular communication network factor 2a): (Larval:Day 4, RNA in situ) PMID:20503371
- chrna4b (cholinergic receptor, nicotinic, alpha 4b): (Pharyngula:Prim-5, RNA in situ) PMID:19301390
- col1a1a (collagen, type I, alpha 1a): (Hatching:Long-pec, RNA in situ) PMID:20102740
- col2a1a (collagen, type II, alpha 1a): (Larval:Protruding-mouth, RNA in situ) PMID:19948063; (Hatching:Long-pec, RNA in situ) PMID:24040141; 3 more
- col5a1 (collagen type V alpha 1 chain): (Hatching:Long-pec, RNA in situ) PMID:20102740
- dact3b (dishevelled binding antagonist of beta catenin 3b): (Pharyngula:Prim-5, RNA in situ) PMID:25266145; (Hatching:Long-pec, RNA in situ) PMID:25266145; 1 more
- dlx1a (distal-less homeobox 1a): (Larval:Day 4, RNA in situ) PMID:16509892
- dlx2a (distal-less homeobox 2a): (Segmentation:20-25 somites, RNA in situ) PMID:20423710; (Pharyngula:Prim-5, RT-PCR); 45 more
- dlx3b (distal-less homeobox 3b): (Pharyngula:Prim-5, RNA in situ) PMID:10934026; (Hatching:Long-pec, RNA in situ) PMID:23667588; 2 more
- dlx5a (distal-less homeobox 5a): (Pharyngula:Prim-5, RNA in situ) PMID:36578958; (Pharyngula:Prim-25, RNA in situ) PMID:20431122; 5 more
- dlx6a (distal-less homeobox 6a): (Pharyngula:Prim-25, RNA in situ) PMID:29358039; (Pharyngula:Prim-25, RNA in situ) PMID:20431122; 2 more
- edn1 (endothelin 1): (Pharyngula:Prim-5, RNA in situ) PMID:10934026; (Pharyngula:Prim-25, RNA in situ) PMID:10934026; 6 more
- ednraa (endothelin receptor type Aa): (Pharyngula:Prim-15, RNA in situ) PMID:29358039
- ednrab (endothelin receptor type Ab): (Pharyngula:Prim-15, RNA in situ) PMID:29358039
- emx2 (empty spiracles homeobox 2): (Pharyngula:Prim-25, RNA in situ) PMID:28705894
- epha4b (eph receptor A4b): (Pharyngula:Prim-15, RNA in situ) PMID:10934026
- etv4 (ETS variant transcription factor 4): (Pharyngula:Prim-5, RNA in situ) PMID:23992145
- etv5b (ETS variant transcription factor 5b): (Pharyngula:Prim-5, RNA in situ) PMID:23992145
- faf1 (Fas associated factor 1): (Hatching:Long-pec, RNA in situ) PMID:21295280
- fgf8a (fibroblast growth factor 8a): (Pharyngula:Prim-25, RNA in situ) PMID:9609821
- fgfbp2a (fibroblast growth factor binding protein 2a): (Hatching:Long-pec, RNA in situ) PMID:29551495
- fli1 (Fli-1 proto-oncogene, ETS transcription factor): (Pharyngula:Prim-5, RNA in situ) PMID:22589745
- foxc1a (forkhead box C1a): (Pharyngula:Prim-15, RNA in situ) PMID:29777011; (Pharyngula:Prim-25, RNA in situ) PMID:29777011; 2 more
- foxc1b (forkhead box C1b): (Pharyngula:Prim-25, RNA in situ) PMID:29777011; (Pharyngula:Prim-15, RNA in situ) PMID:29777011; 1 more
- foxd1 (forkhead box D1): (Pharyngula:Prim-25, RNA in situ) PMID:29777011; (Pharyngula:Prim-15, RNA in situ) PMID:29777011
- foxd2 (forkhead box D2): (Pharyngula:Prim-25, RNA in situ) PMID:29777011; (Pharyngula:Prim-15, RNA in situ) PMID:29777011; 1 more
- foxf1 (forkhead box F1): (Pharyngula:Prim-25, RNA in situ) PMID:29777011
- foxf2a (forkhead box F2a): (Pharyngula:Prim-25, RNA in situ) PMID:29777011
- foxf2b (forkhead box F2b): (Pharyngula:Prim-25, RNA in situ) PMID:29777011
- foxl1 (forkhead box L1): (Pharyngula:Prim-25, RNA in situ) PMID:29777011
- fras1 (Fraser extracellular matrix complex subunit 1): (Hatching:Long-pec, RNA in situ) PMID:18816440
- frem3 (Fras1 related extracellular matrix 3): (Hatching:Long-pec, RNA in situ) PMID:18816440
- fsta (follistatin a): (Pharyngula:Prim-25, RNA in situ) PMID:28705894
- gfra3 (GDNF family receptor alpha 3): (Larval:Day 5, RNA in situ) PMID:21490065
- gli1 (GLI family zinc finger 1): (Hatching:Long-pec, RNA in situ) PMID:27488927
- grem2b (gremlin 2, DAN family BMP antagonist b): (Segmentation:20-25 somites, RNA in situ) PMID:23223679
- gsc (goosecoid): (Pharyngula:Prim-15, RNA in situ) PMID:10934026; (Pharyngula:Prim-15, RNA in situ) PMID:12702667; 4 more
- hand2 (heart and neural crest derivatives expressed 2): (Pharyngula:High-pec, RNA in situ) PMID:18292601; (Pharyngula:Prim-5, RNA in situ) PMID:10934026; 11 more
- hapln1a (hyaluronan and proteoglycan link protein 1a): (Pharyngula:Prim-15, RNA in situ) PMID:19267601
- hes1 (hes family bHLH transcription factor 1): (Hatching:Long-pec, RNA in situ) PMID:31790396
- hmx1 (H6 family homeobox 1): (Hatching:Long-pec, RNA in situ) PMID:23068565; (Larval:Protruding-mouth, RNA in situ) PMID:23068565
- hoxa2b (homeobox A2b): (Pharyngula:Prim-5, RNA in situ) PMID:19488987; (Pharyngula:Prim-15, RNA in situ) PMID:18469222; 1 more
- hoxb2a (homeobox B2a): (Pharyngula:Prim-5, RNA in situ) PMID:19488987; (Pharyngula:Prim-15, RNA in situ) PMID:18469222; 1 more
- hoxb3a (homeobox B3a): (Pharyngula:Prim-5, RNA in situ) PMID:23667588
- irx5a (iroquois homeobox 5a): (Hatching:Long-pec, RNA in situ) PMID:26555055
- irx7 (iroquois homeobox 7): (Pharyngula:Prim-25, RNA in situ) PMID:26555055; (Hatching:Long-pec, RNA in situ) PMID:26555055
- jag1b (jagged canonical Notch ligand 1b): (Pharyngula:Prim-25, RNA in situ) PMID:29358039; (Pharyngula:Prim-25, RNA in situ) PMID:27058748; 1 more
- kdm6a (lysine demethylase 6A): (Hatching:Long-pec, RNA in situ) PMID:23354975; (Larval:Day 4, RNA in situ) PMID:23354975; 2 more
- l1camb (L1 cell adhesion molecule, paralog b): (Pharyngula:Prim-15, RNA in situ) PMID:21073867
- lhx6a (LIM homeobox 6a): (Hatching:Long-pec, RNA in situ) PMID:35358504; (Pharyngula:Prim-25, RNA in situ) PMID:35358504
- loxl3b (lysyl oxidase like 3b): (Hatching:Long-pec, RNA in situ) PMID:21244857
- lzts2a (leucine zipper, putative tumor suppressor 2a): (Larval:Day 4, RNA in situ) PMID:22057270
- mkxa (mohawk homeobox a): (Hatching:Long-pec, immunohistochemistry) PMID:20014404
- msx1a (muscle segment homeobox 1a): (Pharyngula:Prim-5, RNA in situ) PMID:10934026; (Pharyngula:Prim-25, RNA in situ) PMID:29777011
- myf5 (myogenic factor 5): (Pharyngula:Prim-15, RNA in situ) PMID:19409884; (Hatching:Long-pec, RNA in situ) PMID:19409884; 1 more
- nkx2-5 (NK2 homeobox 5): (Pharyngula:Prim-15, RNA in situ) PMID:30067987
- nkx3-2 (NK3 homeobox 2): (Hatching:Long-pec, RNA in situ) PMID:12588851; (Hatching:Pec-fin, RNA in situ) PMID:19948063
- nr2f1a (nuclear receptor subfamily 2, group F, member 1a): (Pharyngula:Prim-25, RNA in situ) PMID:29358039; (Pharyngula:Prim-15, RNA in situ) PMID:29358039; 1 more
- nr2f1b (nuclear receptor subfamily 2, group F, member 1b): (Hatching:Long-pec, RNA in situ) PMID:29358039; (Pharyngula:Prim-15, RNA in situ) PMID:29358039; 1 more
- nr2f2 (nuclear receptor subfamily 2, group F, member 2): (Hatching:Long-pec, RNA in situ) PMID:29358039; (Pharyngula:Prim-25, RNA in situ) PMID:29358039; 1 more
- nr2f5 (nuclear receptor subfamily 2, group F, member 5): (Pharyngula:Prim-15, RNA in situ) PMID:29358039; (Pharyngula:Prim-25, RNA in situ) PMID:29358039; 1 more
- nup62l (nucleoporin 62 like): (Larval:Protruding-mouth, RNA in situ) PMID:25605329; (Larval:Day 4, RNA in situ) PMID:25605329
- pax9 (paired box 9): (Hatching:Long-pec, RNA in situ) PMID:35358504; (Pharyngula:Prim-25, RNA in situ) PMID:35358504
- pou3f3b (POU class 3 homeobox 3b): (Hatching:Long-pec, RNA in situ) PMID:32958671; (Pharyngula:Prim-25, RNA in situ) PMID:32958671
- prrx1b (paired related homeobox 1b): (Pharyngula:Prim-25, RNA in situ) PMID:29358039
- rmrp: (Hatching:Pec-fin, RNA in situ) PMID:31237961
- runx2b (RUNX family transcription factor 2b): (Larval:Protruding-mouth, RNA in situ) PMID:19948063
- satb2 (SATB homeobox 2): (Hatching:Long-pec, RNA in situ) PMID:21089028; (Hatching:Pec-fin, RNA in situ) PMID:21089028; 1 more
- sema3aa (sema domain, immunoglobulin domain (Ig), short basic domain, secreted, (semaphorin) 3Aa): (Pharyngula:Prim-15, RNA in situ) PMID:10386838
- shha (sonic hedgehog signaling molecule a): (Hatching:Long-pec, RNA in situ) PMID:10985854
- six1b (SIX homeobox 1b): (Pharyngula:Prim-15, RNA in situ) PMID:19409884; (Pharyngula:Prim-25, RNA in situ) PMID:19409884
- snai1a (snail family zinc finger 1a): (Pharyngula:Prim-25, RNA in situ) PMID:8306883; (Hatching:Pec-fin, RNA in situ) PMID:8306883; 1 more
- sox10 (SRY-box transcription factor 10): (Hatching:Long-pec, RNA in situ) PMID:24040141
- sox9a (SRY-box transcription factor 9a): (Hatching:Long-pec, RNA in situ) PMID:23806211; (Hatching:Long-pec, RNA in situ) PMID:19948063; 17 more
- sox9b (SRY-box transcription factor 9b): (Hatching:Long-pec, RNA in situ) PMID:19948063; (Hatching:Long-pec, RNA in situ) PMID:24040141; 1 more
- spry1 (sprouty homolog 1, antagonist of FGF signaling (Drosophila)): (Hatching:Long-pec, RNA in situ) PMID:18729221
- tbx2a (T-box transcription factor 2a): (Pharyngula:Prim-5, RNA in situ) PMID:24130849
- tcf21 (transcription factor 21): (Pharyngula:Prim-15, RNA in situ) PMID:18338789
- twist1a (twist family bHLH transcription factor 1a): (Hatching:Long-pec, RNA in situ) PMID:23165295
- wnt9b (wingless-type MMTV integration site family, member 9B): (Hatching:Long-pec, RNA in situ) PMID:21093584

Further genes annotated to more specific terms (124):
acana, actn1, actn3a, actn3b, adam12b, alpl, ankdd1b, apobec2a, arl15b, asip1, atoh8, bglap, bmp3, bmp4, bmper, cacna1c, cdkn1ca, chsy1, cnmd, cog4, col10a1a, col11a1a, col11a1b, col11a2, col1a2,
col22a1, col2a1b, creb3l2, csnk1a1, cyp26b1, disc1, dlx2b, dlx4a, dlx4b, dusp6, dym, enpp1, fam20b, fgfr2, fgfr3, fgfrl1a, foxe1, frk, gcm2, gdf5, gli3, gnav1, hdac4, hey1, homer1b,
hspb1, hspb8, ihha, ihhb, ins, insb, kazald3, lbx2, lgr4, lgr6, lmna, mapk3, matn1, matn4, mb, mdga2a, met, mgp, mmp9, msc, mt2, mustn1b, mych, myha, myhz2,
myl2a, mylpfa, myod1, myog, nfybb, nkx2-3, nos2b, notch2, panx3, pkd1a, pkd1l2a, plcb3, plod1a, plod2, polr1c, ptch1, ptch2, ptgdsb.1, pthlha, pthlhb, ret, runx1, runx2a, scxa, sgcd,
sgms2a, sgms2b, shox, smyhc1, smyhc2, sod3b, sost, sp7, sparc, spp1, tbx1, tcf7, tfap2b, thbs4b, tnnc1b, tnni1b, tnni2a.4, tnni4b.2, ttn.2, ucmaa, unc45b, uxs1, vcanb, xylt1

Identifier: ZFA:0001611
Synonyms: hyoid arch; visceral arch 2
Parent terms: is a pharyngeal arch
Child terms with annotated genes: hyoid muscle (36); pharyngeal arch 2 skeleton (126); aortic arch 2 (1)
